Organism: Drosophila melanogaster
Source: FlyEnrichr library GO Biological Process 2018
Set type: genes annotated to a Gene Ontology biological process

Genes (16):
- al (aristaless)
- ap (apterous)
- arr (arrow)
- bab1 (bric a brac 1)
- bab2 (bric a brac 2)
- Bx (Beadex)
- C15 (C15)
- dachs (dachs)
- Dsp1 (Dorsal switch protein 1)
- H15 (H15)
- hh (hedgehog)
- lgs (legless)
- mid (midline)
- N (Notch)
- noc (no ocelli)
- Pax (Paxillin)

Gene set: leg disc development (GO:0035218)
